# hsa-miR-484

Organism: Homo sapiens
Source: Harmonizome dataset MiRTarBase microRNA Targets
Set type: microRNA
Association: target gene-microRNA associations from low-throughput or high-throughput microRNA targeting studies
Measurement: association by data aggregation

microRNA 484. microRNAs (miRNAs) are short (20-24 nt) non-coding RNAs that are involved in post-transcriptional regulation of gene expression in multicellular organisms by affecting both the stability and translation of mRNAs. miRNAs are transcribed by RNA polymerase II as part of capped and polyadenylated primary transcripts (pri-miRNAs) that can be either protein-coding or non-coding. The primary transcript is cleaved by the Drosha ribonuclease III enzyme to produce an approximately 70-nt stem-loop precursor miRNA (pre-miRNA), which is further cleaved by the cytoplasmic Dicer ribonuclease to generate the mature miRNA and antisense miRNA star (miRNA*) products. The mature miRNA is incorporated into a RNA-induced silencing complex (RISC), which recognizes target mRNAs through imperfect base pairing with the miRNA and most commonly results in translational inhibition or destabilization of the target mRNA. The RefSeq represents the predicted microRNA stem-loop. [provided by RefSeq, Sep 2009] (NCBI Entrez Gene Database, 619553)

Genes (780):
LSM12 CDX2 GNL1 PLPBP LONRF2 CNOT12 SF3B2 SP3 ARFGEF2 KARS1 AHDC1 GNL2 PRRC2B ZBTB45 NMD3 BCAT2 RABL6 TKT SETD7 AXIN1 MGAT4B AP1B1 POM121 TEP1 GOT2
CYFIP1 GPATCH4 APRT CASP7 HADHA RRP1B PSME3 ADRA1A DDX28 TARS2 DCBLD1 OCRL MLLT1 TRAF7 WAC EIF3A PSMC2 HSP90B1 TMF1 TENT5A MAST3 HSD17B4 NPEPPS RC3H2 AUNIP
CPSF7 MSL3 FURIN SRPRA PITHD1 MSH6 ABHD12 TSPAN3 GOLGA3 EHMT1 ENO1 CHD4 ENOPH1 PKD1 MRPS24 ADAR CDC37L1 HECTD3 HSPBP1 BMS1 GLCE SEPHS1 ATN1 ZNF226 PHF23
CDS2 TOP1 HNRNPK BUD23 NRIP2 CLN8 APLP1 SLC38A1 TBC1D15 MRPS18B ARID3A CDC34 RNF11 NYNRIN BRCA1 DMTN MCUR1 RPL5 ITGA5 CRTAP PRMT7 DCTN3 FYRD1 FIZ1 HYOU1
NHLRC2 ACP4 CDCA7L KIF1C BCL2L1 ADRM1 STMN1 HSPA1B CBX5 PEG10 ORAI2 SNRPD2 CCNT2 IGF1R LIN28B BBX DCTN4 LMNB1 RNF14 LUC7L3 TLN1 KLC2 RPS9 GTF2B NOMO3
RPL28 POLR3H MLX TYMS B4GALT1 CHCHD2 ADCK2 SRF ILF2 PLD6 GET3 PPARGC1B CEP250 TCHP ZFYVE21 MRPL46 UBAP2L URGCP SURF2 UBA52 NOC2L H2AZ2 MTG1 FARSA CMPK1
MRPL3 WDR26 ARAP1 ATP11A MYH9 ZC3H7B ATP2A2 ZSCAN25 ILRUN GOLM1 ABHD2 SCYL1 DIP2A ZC3H18 ACLY NFE2L1 RPL36 MKRN2 MDH2 UPF3A EEF2 UBQLN2 TMOD2 MIEF1 SDF4
RUNX2 HSP90AA1 HNRNPC SETD1B UBQLN1 UBE2Z TIPIN YWHAZ SPECC1L PI4KA CUL5 NIBAN2 RPS10 MSI2 SORD PER1 PPP1R26 MINDY4 DCLRE1B KANSL3 FBXL18 AGO1 GTF2H3 GCN1 PHB1
TMEM161A TMEM50A PTGR2 G3BP2 IL2 BAG5 SF3B3 CDC25A MRM3 SET UBE2S RBMS2 GNB2 NABP2 TOMM40 SEC16A PDE12 H1-0 CAMLG GEMIN4 RFX5 NADK2 MLH3 MYO5A TROAP
STT3A EIF4B SUCO MAF1 MT-ND6 N4BP2L2 TMBIM6 ATXN7L3B CYSTM1 PMM2 PDXK AMMECR1L ECE1 MTIF2 PRRC2A EZH2 DGCR6L NEO1 H2AX PTRH2 ALKBH5 ELK4 NUCB1 PRDX1 CAP1
SLC39A13 SH2B1 SLC1A4 PHKB ST3GAL2 RPS27L SLC2A1 OPA3 RAB40C JMJD6 PPM1A KCNJ14 PDLIM2 UBR5 KMT2C STK10 LRRC20 MAN2A2 BLOC1S6 FASN RAB3IP RAD51B EIF4A1 XPO7 HLA-C
DHX38 MZT2B SKAP2 C19orf12 ANKRD54 GRIA4 HIVEP2 C1orf21 NCOR1 EMC6 ATL2 HNRNPH2 ACTB TNK2 PRPF31 SEPHS2 USP40 NLE1 BRAT1 DHCR24 HNRNPA3 SKI MSTO1 TSPAN33 FBXW2
MYSM1 RPS29 GRPEL1 XRCC5 MKI67 NOM1 TULP4 DGAT1 BAMBI RAB36 CNIH4 MPP2 GAPDH PGAM1 RIOK2 TFAM PRADC1 BIRC5 SPAG9 TTYH3 CERS5 AARS2 UBAC2 MCM5 ASCC2
IVD CTPS1 CAPZB FEM1A TMEM184B ZNF121 KPNB1 GPAM GLTP CCDC136 PRKCD NME4 SETD6 CTSD NDUFV1 AGO4 SYNE2 MFSD12 JADE3 TIMELESS HDLBP ASXL1 CHAF1B NOL7 LRCH4
NOTCH3 BRD2 DYRK2 COX5A GFOD1 MTR UBTF TUBGCP4 ZNF322 RFWD3 THOP1 MACROH2A1 GPBP1 ZBED4 RTRAF UQCRQ SLC10A7 GRIPAP1 ZNF264 DHX30 TBX1 CABLES1 CHTF18 AP2M1 NIBAN1
NONO ORC6 UBL7 VAPB FAF1 CECR2 UTP14C NUS1 AMPD2 RNF5 FUZ RER1 AEBP2 MEIS1 CCS PSMC3IP HNRNPA1 APP SMAD2 SLC19A1 POLR3K IFNAR2 BAZ2A RPS24 ZMAT5
ECHDC2 MDM2 SUPT16H EMD PRDX4 IGF2BP1 RAB11FIP3 FLII MYO9B MCM7 EXOSC2 TRIP6 RRS1 CNFN DGCR2 FLNB SMC4 TPST2 MFN2 TBC1D22A CAPRIN1 ALAS1 CWC22 JAG2 FAR1
SLC16A1 AP3D1 XRCC6 DVL2 AMER1 RCC2 PLD3 RNF10 CLTC PIN1 AGL KNTC1 HUWE1 TET2 MAP7D1 EIF4G2 RNMT TMEM98 PLOD1 SLC6A8 ATXN7L3 CAPN15 WDR5 COG1 DNAJA3
SEMA4D CASC3 VARS1 SCD MIDEAS EFNB3 MED12L BEND3 NT5DC2 KMT2A ARL6IP4 EXOC5 PHKA1 MDN1 HCFC1 MICOS10 ZNF792 DIMT1 ENKD1 TIMM50 IMPA2 DNMT1 PSMD8 RPS15 AKAP7
POLG SQSTM1 DNASE1L1 MATCAP2 ABCF1 GTF2H4 GIT1 REXO1 CLEC16A ZNF383 EXOSC10 RCE1 DDX41 SAV1 USP30 AARS1 HDHD5 TWF2 MYG1 ZNF354A CADM1 HARS2 PA2G4 C1QBP ELOB
PKM WDR4 UCP2 NUFIP2 PYGB HIPK1 GHITM NME8 SRSF9 ABCD4 CBX6 CD2AP ADGRE5 ITGA9 ZNF202 CDC42 PSMG1 CUTA KREMEN1 GTF2I SPHK1 MAP4 HMGN1 CLUH WEE1
TEX261 USP5 DSTN MYO10 SUPT5H SEC11A LAMB2 DCAF1 YWHAE SRCAP EXOC6B P4HB EEF1AKMT2 FGFBP3 BLTP1 ZNF48 H3C10 PSMC5 LETM1 EIF5B TIPE1 AKT1S1 ANAPC1 GANAB UBQLN4
SERPINH1 ANAPC7 HMGXB3 AUP1 SLC4A2 TRIM28 TMEM9B TM9SF3 PPP2R5A NCOA4 UTRN ZFR BLMH TBC1D2B GTSE1 EEF1A1 STIP1 NOLC1 HCLS1 GTF3C1 NUDC RPS23 ANXA11 FYCO1 ARMC6
AGK PPM1G PURA PTBP3 FBRS TNFRSF12A DCTN5 RPS14 PGD CKAP5 NSFL1C AIFM1 ZFX H4C4 DZANK1 DNAJB2 YY1 HNRNPA0 ZSWIM8 NDUFA13 TNRC6A INTS5 HOXC11 RPLP0 FHIP2B
TNFAIP1 ABL1 PRPF8 METTL2B CD2BP2 TMEM131 EIF6 IRS2 GART MTCH2 MEGF8 SUGP2 HOXA11 SLC11A2 BAG6 MARS1 FKBP4 ELOVL1 PFKL ZNF362 ENTPD4 ARHGDIA PHTF1 TRIM65 FAM117A
CCDC97 TUBB2A COPS3 TNRC6B NCAPD2 GLUL SIPA1L2 YJU2 FAU HOXA5 IRS4 TMEM243 REXO4 BACE2 CFL1 RRM2 EMC8 RPLP2 NEK1 SAP18 SYNGR2 ELOA RRAGD GIGYF1 SALL2
AP1G1 BTG1 PHLPP1 CHMP7 CCNK NUCKS1 CLDN7 SCAP DDX6 PRPS1 IPO5 POLR2A ACTA2 EXOG PUF60 TUBA1B RNASEH1 RPS18 NDST1 SPIRE1 MB21D2 DLG5 HSP90AB1 HK2 ILF3
TUBB PCNT HOMER1 YBX1 ELAC2 CYB5R3 CBR1 RIMOC1 PRR14L METTL2A MED15 FLNA ZZEF1 RPL27A LARP1 RXRB DDX54 MT-CO3 TMEM170B HIC2 ZNF664 TAOK2 YRDC PARP1 ADA
COX8A FIS1 SREBF1 ATP5PF SLC43A1 TXLNA DST DHX40 TRIM44 NASP TUT1 RFTN1 KDM5C ATP1A1 AMOTL1 STRN NHSL1 RPL21 TSPAN6 CREBRF TTC36 NPAS2 POFUT4 CAMK2D FLOT1
CHSY3 SNX11 RNF167 RBM42 TSC22D3 POLDIP3 ISM2 G3BP1 RGP1 NCAPH RING1 GTPBP1 BRD4 SLK MBOAT7 NCS1 LAMP1 CCDC47 RNF115 PHACTR4 COQ8A M6PR ADAM10 RPN2 MAP3K10
H4C15 RBM39 ACADS TCF19 DDI2 GNS GTF3C3 GATAD2B L3MBTL2 RNF111 ARID1A LBR RTN3 BRI3 TMED9 HNRNPM DHX15 NUP54 GREB1L DGKA UBA2 EDA2R AKAP13 SESN2 MCM3AP
TIMM23 MTHFD1L PLXNA1 INO80B TSEN54

Link: http://mirtarbase.mbc.nctu.edu.tw/php/detail.php?mirtid=MIRT006714
